GO term: negative regulation of DNA-templated transcription, elongation
Species: Drosophila melanogaster
Database: Gene Ontology annotations
Description: Any process that stops, prevents, or reduces the frequency, rate or extent of transcription elongation, the extension of an RNA molecule after transcription initiation and promoter clearance by the addition of ribonucleotides catalyzed by a DNA-dependent RNA polymerase.
Identifier: GO:0032785
Synonyms: negative regulation of DNA-dependent transcription, elongation; negative regulation of transcription elongation, DNA-dependent
Parent terms: is a regulation of DNA-templated transcription elongation; is a negative regulation of DNA-templated transcription
Regulates: negatively regulates DNA-templated transcription elongation
Child terms with annotated genes: negative regulation of transcription elongation by RNA polymerase II (8); negative regulation of transcription elongation by RNA polymerase I (3)
Aspect: biological process
Evidence codes: IBA biological aspect of ancestor; IDA direct assay; IEA electronic annotation; ISS sequence or structural similarity

Genes annotated directly (5):
- Nelf-E (Negative elongation factor E): involved in, IDA PMID:12782658
- spt4 (spt4): involved in, IDA PMID:12782658; ISS
- Spt5 (Spt5): involved in, IDA PMID:12782658; ISS
- su(sable) (suppressor of sable): involved in, IDA PMID:26577379; IBA
- Wdr82 (WD repeat domain 82): involved in, IDA PMID:26577379; IEA

Further genes annotated to more specific terms (10):
- bin3 (bicoid-interacting protein 3)
- CtBP (C-terminal Binding Protein)
- Hexim (Hexamethylene bisacetamide inducible)
- Iswi (Imitation SWI)
- Larp7 (La related protein 7)
- Nelf-A (Negative elongation factor A)
- NELF-B (NELF-B)
- snRNA:7SKa (small nuclear RNA 7SK a)
- TH1 (TH1)
- tou (toutatis)
